Organism: Sus scrofa
Source: Gene Ontology annotations
Aspect: biological process
Evidence codes: IBA biological aspect of ancestor

Genes annotated directly (1):
- ARL6IP5 (ADP ribosylation factor like GTPase 6 interacting protein 5): involved in, IBA

Further genes annotated to more specific terms (163):
ITGAV, HTR1B, LRPAP1, APOD, INS, GDF1, RAP1A, PIM3, INHBB, SHH, ITGB3, RSAD2, HMGCR, WNK2, COMMD1, NUP153, ARFIP1, PLN, ERP29, ERBB3, TNFRSF1A, FRMD4A, EPPIN, IRS1, VPS4B,
RANGAP1, ACADS, CRHBP, LYPLA1, UBQLN2, BARD1, WNK3, KCNE5, SIGLEC1, ADRA2C, PTK2B, THBS1, ANKRD13B, STXBP3, UNC119, SRRM3, PRTN3, NEU3, SYT11, NOS1, CASQ2, ABCC8, OAZ3, NOTCH1, SIRT4,
TIFAB, UBE2G2, CBARP, HAMP, INSIG1, LRSAM1, CCR2, ARHGAP8, PID1, ANKRD13A, VAMP8, DERL3, SSTR3, OPRM1, ADIPOQ, ABHD17A, IRS2, GABRE, PRRT2, F1RTW1, PCSK9, MDFIC, OS9, CRY2, NEUROG1,
TP53, SVIP, ENPP1, KCNJ11, PNKD, GHRL, APOC3, GRB10, NR1H2, CD74, LYPLAL1, UCP2, SNX33, OSR1, UBE2J1, ADTRP, NEDD4, TFF2, WNK4, PACSIN3, CRY1, SFRP4, KCNK9, KCNE1, SNCA,
SERGEF, NR1H3, MAPK3, FAM76B, GGCX, CTNND1, RAB23, DDX39A, PLSCR1, RHBDF1, ISCU, SYT4, ANKRD13D, DYSF, ADRA2A, ANXA1, GJA1, PKDCC, EPO, PIP4P2, DRD3, KCNH2, NPVF, CRYAA, GAL,
IL1RAPL1, CCN3, KCNB1, RHBDF2, MCUB, ANKRD27, RAB33B, WNK1, ARHGAP1, NPY, ATP9A, DRD4, CD84, PPM1F, NOC4L, VPS35, TNFRSF1B, F2R, EGF, DERL2, RAB11FIP3, OAZ2, PROM2, FERMT1, SSTR2,
CHGA, APOE, APPL2, RACK1, YOD1, NEDD4L, GSK3A, MMP9, LEP, FKBP1B, FIS1, FOXO1, NFKBIA

GO term: negative regulation of transport
Any process that stops, prevents, or reduces the frequency, rate or extent of the directed movement of substances (such as macromolecules, small molecules, ions) into, out of or within a cell, or between cells, by means of some agent such as a transporter or pore.
Identifier: GO:0051051
Synonyms: down regulation of transport; down-regulation of transport; downregulation of transport
Parent terms: is a negative regulation of biological process; is a regulation of transport
Regulates: negatively regulates transport
Child terms with annotated genes: negative regulation of vesicle fusion (3); negative regulation of nucleobase-containing compound transport (2); negative regulation of lipid transport (17); negative regulation of intracellular transport (18); negative regulation of transporter activity (2); negative regulation of organic acid transport (4); negative regulation of transmembrane transport (30); negative regulation of monoatomic ion transport (29); negative regulation of endocytosis (23); negative regulation of secretion (70); negative regulation of protein transport (49); negative regulation of neurotransmitter transport (3); negative regulation of norepinephrine uptake (1); negative regulation of amine transport (5); negative regulation of sodium-dependent phosphate transport (1)
